abnormal limb posture
Mus musculus (genes given as human orthologs), Harmonizome dataset MPO Gene-Phenotype Associations

atypical intentionally or habitually assumed position of the limbs compared to the normal carriage of the body (Mammalian Phenotype Ontology, MP_0004263)

Link: http://www.informatics.jax.org/searches/Phat.cgi?id=MP:0004263
Set type: phenotype
Association: gene-phenotype associations from phenotyping studies of knockout mice
Measurement: association by various assays depending on phenotype

Genes (20):
- ARAF (A-Raf proto-oncogene, serine/threonine kinase)
- CDO1 (cysteine dioxygenase type 1)
- CLCN1 (chloride voltage-gated channel 1)
- CNTNAP1 (contactin associated protein 1)
- EGR3 (early growth response 3)
- FIG4 (FIG4 phosphoinositide 5-phosphatase)
- GRIA2 (glutamate ionotropic receptor AMPA type subunit 2)
- LARGE1 (LARGE xylosyl- and glucuronyltransferase 1)
- LRSAM1 (leucine rich repeat and sterile alpha motif containing 1)
- MAP1B (microtubule associated protein 1B)
- MEOX2 (mesenchyme homeobox 2)
- MYO5A (myosin VA)
- NEUROG2 (neurogenin 2)
- NTF3 (neurotrophin 3)
- RND3 (Rho family GTPase 3)
- RORA (RAR related orphan receptor A)
- SLC12A6 (solute carrier family 12 member 6)
- SLC6A9 (solute carrier family 6 member 9)
- SOX10 (SRY-box transcription factor 10)
- TCF15 (transcription factor 15)
